Organism: Rattus norvegicus
Source: SMPDB, Enrichment Map gene sets
Note: members projected from human orthologs

Genes (39):
- Abcc8 (ATP binding cassette subfamily C member 8)
- Abcc9 (ATP binding cassette subfamily C member 9)
- Adrb1 (adrenoceptor beta 1)
- Atp1a1 (ATPase Na+/K+ transporting subunit alpha 1)
- Atp1a2 (ATPase Na+/K+ transporting subunit alpha 2)
- Atp1a3 (ATPase Na+/K+ transporting subunit alpha 3)
- Atp1a4 (ATPase Na+/K+ transporting subunit alpha 4)
- Atp1b1 (ATPase Na+/K+ transporting subunit beta 1)
- Atp1b2 (ATPase Na+/K+ transporting subunit beta 2)
- Atp1b3 (ATPase Na+/K+ transporting subunit beta 3)
- Atp2a2 (ATPase sarcoplasmic/endoplasmic reticulum Ca2+ transporting 2)
- Cacna1c (calcium voltage-gated channel subunit alpha1 C)
- Cacna1g (calcium voltage-gated channel subunit alpha1 G)
- Cacna1h (calcium voltage-gated channel subunit alpha1 H)
- Cacna2d2 (calcium voltage-gated channel auxiliary subunit alpha2delta 2)
- Cacnb1 (calcium voltage-gated channel auxiliary subunit beta 1)
- Chrm2 (cholinergic receptor, muscarinic 2)
- Dlg1 (discs large MAGUK scaffold protein 1)
- Fxyd2 (FXYD domain-containing ion transport regulator 2)
- Hcn4 (hyperpolarization activated cyclic nucleotide-gated potassium channel 4)
- Kcna5 (potassium voltage-gated channel subfamily A member 5)
- Kcnd3 (potassium voltage-gated channel subfamily D member 3)
- Kcne1 (potassium voltage-gated channel subfamily E regulatory subunit 1)
- Kcne2 (potassium voltage-gated channel subfamily E regulatory subunit 2)
- Kcnh2 (potassium voltage-gated channel subfamily H member 2)
- Kcnj11 (potassium inwardly-rectifying channel, subfamily J, member 11)
- Kcnj2 (potassium inwardly-rectifying channel, subfamily J, member 2)
- Kcnj3 (potassium inwardly-rectifying channel, subfamily J, member 3)
- Kcnj4 (potassium inwardly-rectifying channel, subfamily J, member 4)
- Kcnj5 (potassium inwardly-rectifying channel, subfamily J, member 5)
- Kcnj8 (potassium inwardly-rectifying channel, subfamily J, member 8)
- Kcnk1 (potassium two pore domain channel subfamily K member 1)
- Kcnq1 (potassium voltage-gated channel subfamily Q member 1)
- Prkaca (protein kinase cAMP-activated catalytic subunit alpha)
- Scn5a (sodium voltage-gated channel alpha subunit 5)
- Slc8a1 (solute carrier family 8 member A1)
- Snta1 (syntrophin, alpha 1)
- Sntb1 (syntrophin, beta 1)
- Tpm2 (tropomyosin 2)

Pathway: Nebivolol Action Pathway
Identifier: SMP0000366
